Organism: Caenorhabditis elegans
Source: Alliance of Genome Resources curated wild-type expression

Genes expressed here (38):
- ceh-20 (Homeobox protein ceh-20): (L4 larva Ce, expression assay) PMID:32814896
- irx-1 (Putative iroquois-class homeodomain protein irx-1): (L4 larva Ce, in situ reporter) PMID:32814896
- lev-8 (AcetylCholine Receptor): (Nematoda Life Stage, in situ reporter) PMID:15773900
- unc-62 (Homeobox protein unc-62): (L4 larva Ce, in situ reporter) PMID:32814896
- ced-10 (Ras-related protein ced-10): (Nematoda Life Stage, in situ reporter) PMID:11714673
- mab-5 (Homeobox protein mab-5): (L4 larva Ce, in situ reporter) PMID:32814896; (Nematoda Life Stage, in situ reporter) PMID:35226663
- coq-8 (Atypical kinase coq-8, mitochondrial): (Nematoda Life Stage, in situ reporter) PMID:16412698
- nsy-7 (Transcription factor nsy-7): (L4 larva Ce, in situ reporter) PMID:32814896
- ceh-41 (Homeobox domain-containing protein): (L4 larva Ce, in situ reporter) PMID:32814896
- ceh-13 (Homeobox protein ceh-13): (L4 larva Ce, in situ reporter) PMID:32814896
- unc-46 (Lysosome-associated membrane glycoprotein 5): (Nematoda Life Stage, in situ reporter) PMID:27740909; (Nematoda Life Stage, in situ reporter) PMID:33378642
- ceh-38 (Homeobox protein ceh-38;One cut domain family member): (L4 larva Ce, in situ reporter) PMID:32814896
- ceh-74 (Homeobox domain-containing protein): (L4 larva Ce, in situ reporter) PMID:32814896
- ceh-21 (Homeobox protein ceh-21): (L4 larva Ce, in situ reporter) PMID:32814896
- unc-47 (Vesicular GABA transporter): (Nematoda Life Stage, in situ reporter) PMID:9349821; (Nematoda Life Stage, in situ reporter) PMID:27740909; 1 more
- ceh-88 (Homeobox domain-containing protein): (L4 larva Ce, in situ reporter) PMID:32814896
- kin-20 (Casein kinase I isoform delta): (L3 larva Ce, in situ reporter) PMID:31910362; (L1 larva Ce, in situ reporter) PMID:31910362; 1 more
- cnd-1 (Neurogenic differentiation factor 1): (Nematoda Life Stage, in situ reporter) PMID:32601060
- ceh-39 (Homeobox protein ceh-39): (L4 larva Ce, in situ reporter) PMID:32814896
- lin-39 (Homeobox protein lin-39): (Nematoda Life Stage, in situ reporter) PMID:35226663; (L4 larva Ce, in situ reporter) PMID:32814896; 1 more
- dop-3 (Dopamine receptor 3): (Nematoda Life Stage, in situ reporter) PMID:33378642
- ceh-48 (One cut domain family member): (L4 larva Ce, in situ reporter) PMID:32814896
- npr-1 (Neuropeptide receptor npr-1): (Nematoda Life Stage, in situ reporter) PMID:11896167
- flp-3 (TPLGTMRF-amide): (dauer larva Ce, in situ reporter) PMID:33378642
- ceh-100 (Homeobox domain-containing protein): (L4 larva Ce, expression assay) PMID:32814896
- unc-30 (Homeobox domain-containing protein;Homeobox protein unc-30): (L4 larva Ce, in situ reporter) PMID:32814896; (Nematoda Life Stage, expression assay) PMID:31902393
- ina-1 (Integrin alpha ina-1): (L1 larva Ce, in situ reporter) PMID:31461926; (L4 larva Ce, in situ reporter) PMID:31461926
- flp-13 (SPSAVPLIRF-amide): (Nematoda Life Stage, in situ reporter) PMID:33378642
- ceh-82 (Homeobox domain-containing protein): (L4 larva Ce, in situ reporter) PMID:32814896
- ceh-30 (Homeobox protein ceh-30): (L4 larva Ce, in situ reporter) PMID:32814896
- unc-25 (Glutamate decarboxylase;Glutamate decarboxylase 1): (Nematoda Life Stage, in situ reporter) PMID:32601060; (Nematoda Life Stage, in situ reporter) PMID:9880574; 3 more
- lin-41 (Protein lin-41): (Nematoda Life Stage, expression assay) PMID:35622497
- ceh-44 (Homeobox protein cut-like ceh-44): (L4 larva Ce, expression assay) PMID:32814896
- dve-1 (Homeobox protein dve-1): (L4 larva Ce, in situ reporter) PMID:32814896
- ceh-58 (Homeobox domain-containing protein): (L4 larva Ce, expression assay) PMID:32814896
- zag-1 (Zinc finger E-box-binding homeobox protein zag-1): (L4 larva Ce, in situ reporter) PMID:32814896
- ceh-89 (Homeodomain-only protein): (L4 larva Ce, expression assay) PMID:32814896
- ceh-18 (Homeobox protein ceh-18;POU domain protein): (L4 larva Ce, in situ reporter) PMID:32814896

Structure: DD5
Ventral cord motor neurons, reciprocal inhibitors, chnage synaptic pattern during postembryonic development
Identifier: WBbt:0004825
Parent terms: is a DD neuron; is a ventral cord neuron
